Organism: Sus scrofa
Source: Gene Ontology annotations
Aspect: cellular component
Evidence codes: IEA electronic annotation

Genes annotated directly (1):
- ACLY: part of, IEA

GO term: ATP-dependent citrate lyase complex
A protein complex that catalyzes the cleavage of citrate into oxaloacetate and acetyl-CoA.
Identifier: GO:0140615
Parent terms: is a transferase complex
